Organism: Dictyostelium discoideum
Source: Gene Ontology annotations
Aspect: molecular function
Evidence codes: IBA biological aspect of ancestor; IDA direct assay; IEA electronic annotation; ISS sequence or structural similarity

Genes annotated directly (8):
- atg18 (WD repeat domain phosphoinositide-interacting family protein): enables, ISS
- gpbB (hypothetical protein): enables, IDA PMID:24930026
- vps5 (Phox domain-containing protein): enables, IEA; IBA
- DDB_G0274805 (SH3 domain-containing protein): enables, IDA PMID:24463811
- forA (actin binding protein): enables, IDA PMID:26415699
- tom1 (GAT domain-containing protein): enables, IDA PMID:19054384; IEA
- DDB_G0269934 (Ras GTPase activation domain-containing protein): enables, IDA PMID:32531280
- DDB_G0288977 (IQGAP-related protein): enables, IDA PMID:38263885

Genes annotated directly: enables, IEA (8):
DDB_G0285711 DDB_G0272282 gxcAA DDB_G0288731 DDB_G0280921 DDB_G0276471 DDB_G0271844 DDB_G0289833

Genes annotated directly: enables, IBA (4):
pitA, pitB, pitC, pitD

GO term: phosphatidylinositol binding
Binding to an inositol-containing glycerophospholipid, i.e. phosphatidylinositol (PtdIns) and its phosphorylated derivatives.
Identifier: GO:0035091
Synonyms: phosphoinositide binding
Parent terms: is a anion binding
